GO term: fluconazole transport
Species: Saccharomyces cerevisiae S288C
Database: Gene Ontology annotations
Description: The directed movement of fluconazole into, out of or within a cell, or between cells, by means of some agent such as a transporter or pore. Fluconazole is an antifungal drug used for oral candidiasis and cryptococcal meningitis; it is still under study for treatment of vaginal candidiasis and other fungal infections.
Identifier: GO:0015903
Parent terms: is a organic hydroxy compound transport; is a nitrogen compound transport
Aspect: biological process
Evidence codes: IEA electronic annotation

Genes annotated directly (1):
- FLR1 (Flr1p): involved in, IEA
